S1 vertebral pre-cartilage condensation
Mus musculus, Alliance of Genome Resources curated wild-type expression

Identifier: EMAPA:19356
Parent terms: part of sacral vertebral pre-cartilage condensation
Aspect: anatomical structure

Genes expressed here (1):
- Hoxb6 (homeobox B6): (TS19, RNA in situ) PMID:8104549
